Organism: Homo sapiens
Source: Enrichr library ARCHS4 Tissues
Set type: genes most highly and specifically expressed in a cell line or tissue across uniformly processed public RNA-seq samples
Resource: http://amp.pharm.mssm.edu/archs4

Genes (2314):
A4GALT, ABCA6, ABCA8, ABCA9, ABCB6, ABCC11, ABCC2, ABHD16B, ABI3BP, ABL1, ABL2, ABLIM3, ABRA, ABT1P1, ACE, ACKR4, ACOX2, ACP3, ACP4, ACSM5, ACTG1P10, ACTG1P22, ACTG1P3, ACTL10, ACTRT3,
ACVRL1, ADAM12, ADAM15, ADAM20, ADAM20P1, ADAM21, ADAM33, ADAM9, ADAMTS1, ADAMTS12, ADAMTS14, ADAMTS15, ADAMTS2, ADAMTS5, ADAMTS6, ADAMTS7, ADAMTS7P3, ADAMTS8, ADAMTSL1, ADAMTSL4, ADCY9, ADCYAP1R1, ADGB, ADGRA2, ADGRG2,
ADGRL2, ADGRL4, ADH1B, ADIG, ADIRF, ADM, ADORA2B, AEBP1, AFAP1L1, AGRP, AGTR1, AHNAK, AHNAK2, AHRR, AIG1P1, AK3P5, AK4P1, AK4P3, AK5, AKAP12, AKAP17BP, AKIRIN1P2, AKR1B1P1, AKR1C1, AKR1C2,
AKR1C3, AKR1E2, AKR7A2P1, ALDH1A3, ALDH1L2, ALG10, ALG1L2, ALG3P1, ALK, ALOX12P1, ALX1, AMDHD2, AMELX, AMIGO3, AMMECR1, AMOTL1, AMOTL2, ANGPTL1, ANGPTL2, ANGPTL3, ANGPTL4, ANGPTL7, ANK2, ANKRD13B, ANKRD2,
ANKRD26P4, ANKRD30BL, ANKRD33, ANKRD35, ANKRD53, ANKRD61, ANKS6, ANLN, ANO3, ANO4, ANPEP, AOX1, AOX3P, AP1S1, APCDD1L, APOBEC4, APOD, ARC, ARF1P2, ARGFX, ARGFXP1, ARHGAP10, ARHGAP20, ARHGAP22, ARHGAP23P1,
ARHGAP24, ARHGAP29, ARHGAP39, ARHGAP42, ARHGAP6, ARL4D, ARMCX1, ARR3, ARSI, ARSJ, ASAP2, ASAP3, ASB14, ASCC3, ASPM, ASPN, ASS1, ATAD3A, ATG12P2, ATL3, ATOH8, ATP1B1P1, ATP2B4, ATP4B, ATP5MF-PTCD1,
ATP5MFP1, ATP5MFP6, ATP5PBP1, ATP5PDP4, ATP6V0E1P1, ATP6V1B1, ATP6V1G1P2, ATP6V1G1P4, ATP6V1G1P6, ATP8A2P2, ATP8B1, ATP8B2, ATRIP, AURKAP1, AVPI1, AXDND1, AXL, AZIN2, B3GNT9, B4GALT2, BAG2, BAIAP2L2, BAK1P2, BANF1P4, BCAR1,
BCL2L12P1, BDKRB1, BDKRB2, BEND3P3, BEND6, BEND7P1, BICC1, BIVM-ERCC5, BLID, BMP2KL, BMP6, BMPER, BMPR1AP1, BMS1P13, BMS1P22, BNC1, BNC2, BNIP3P10, BNIP3P13, BNIP3P22, BNIP3P25, BNIP3P26, BNIP3P30, BNIP3P40, BNIP3P42,
BNIP3P8, BOK, BOP1, BPIFA3, BRCA2, BRD7P1, BRD7P4, BRI3P1, BTBD10P2, BTBD18, BTF3P6, BUB1, BUB1B, BUD13P1, C11orf16, C1GALT1C1L, C1GALT1P1, C1QBPP2, C1QTNF1, C2CD2, C2CD4D, CA12, CA15P1, CA15P2, CAB39P1,
CACNA1C, CACNA2D1, CACYBPP1, CALHM1, CALHM2, CALHM3, CALR, CAMK2D, CAP2P1, CAPN15, CAPN2, CARD10, CATSPERT, CAV1, CAV2, CAVIN1, CAVIN3, CBARP, CBR3, CBS, CBX1P1, CBX3P3, CBX5P1, CBY3, CCBE1,
CCDC102A, CCDC134, CCDC150P1, CCDC169-SOHLH2, CCDC17, CCDC188, CCDC190, CCDC71, CCDC74B, CCDC78, CCDC8, CCDC87, CCDC89, CCIN, CCL16, CCN5, CCNA2, CCNB1, CCNB1IP1P1, CCNB2P1, CCND1, CCNF, CCNJP2, CCT5P1, CCT7P1,
CD109, CD248, CD276, CD5L, CDC20, CDC25C, CDC42BPB, CDC42EP2, CDC42EP3P1, CDC42EP4, CDC42EP5, CDC42P1, CDC50CP, CDCA2, CDCA4P1, CDCA4P4, CDHR3, CDHR5, CDK14, CDK15, CDK4P1, CDKL4, CDKN2A, CDKN2B, CDKN2C,
CDR2L, CDRT15, CEND1, CENPA, CENPB, CENPE, CENPI, CEP170B, CEP295NL, CEP55, CFL1P3, CGB1, CGB7, CGREF1, CHCHD2P11, CHCHD4P5, CHMP4BP1, CHPF, CHPF2, CHRNG, CHST1, CHST2, CHST3, CHST7, CHSY3,
CICP14, CICP16, CICP3, CIDEC, CIMAP1A, CIMIP2B, CIP2A, CIT, CKMT2, CLCA2, CLCA3P, CLDN11, CLDN18, CLDN20, CLDN23, CLDN24, CLEC3B, CLIC4, CLIC4P1, CLMP, CLPB, CLTCL1, CLUH, CLXN, CMKLR1,
CMKLR2, CNIH3, CNOT12, CNRIP1, CNTF, CNTN3, CNTNAP1, COL10A1, COL12A1, COL14A1, COL16A1, COL18A1, COL1A1, COL1A2, COL21A1, COL3A1, COL4A1, COL4A2, COL4A5, COL4A6, COL5A1, COL5A2, COL5A3, COL6A1, COL6A2,
COL6A3, COL7A1, COL8A2, COLEC12, COP1P1, COPZ2, COQ10BP2, CORO2B, COX5BP2, COX5BP3, COX6B1P3, COX6B1P5, COX6CP10, COX6CP14, COX6CP16, COX7CP1, CPED1, CPLANE2, CPNE7, CPS1, CPZ, CRAT, CRELD2, CRIPTOP5, CRIPTOP6,
CROCC2, CRYBA1, CRYBG3, CRYZP1, CSF1, CSF3, CSNK1A1P1, CSPG4, CSPG4P10, CSPG4P11, CT45A11P, CTAGE6, CTAGE7P, CTBP2P8, CTHRC1, CTRB2, CTSK, CTSL, CTU1, CTU2, CUL7, CXCL1, CXCL5, CYCSP2, CYCSP23,
CYCSP24, CYCSP29, CYGB, CYP19A1, CYP1B1, CYP21A2, CYP26B1, CYP2D8P, CYP2T1P, CYP4A22, CYP51A1P3, CYP7B1, CYTH3, DAOA, DCAF13P3, DCBLD2, DCDC2B, DCHS2, DCLK1, DCN, DCST1, DDI2, DDIT4L, DDR2, DDTP1,
DDX10P1, DDX11L9, DDX18P1, DDX18P5, DDX43P1, DEFB134, DEPDC1, DGKI, DHCR24, DIAPH3, DIP2C-AS1, DIRC1, DKK1, DLGAP5, DMRT2, DMRTC2, DNAH5, DNAI3, DNAJC13, DNAJC19P5, DNAJC19P6, DNASE1L2, DNM1P38, DNM1P47, DNM1P51,
DNMBP, DOCK1, DOK5, DPP4, DPRXP1, DPRXP3, DPRXP5, DPY19L1P2, DSEL, DST, DSTNP1, DTL, DUTP1, DUTP2, DUTP7, DUXAP8, DUXAP9, DUXB, DVL1, DYNC1H1, DYNC2H1, DYNLT4, DYRK3, DZIP1L, E2F7,
EBF1, EBF2, EBF3, ECEL1P3, ECM1, ECM2, EDA2R, EDDM3CP, EDNRA, EDNRB, EEF1B2P7, EEF1B2P8, EFCAB9, EFEMP1, EFNB1, EGFLAM, EGFR, EGLN3P1, EHD2, EID3, EIF1AXP2, EIF2S2P5, EIF3KP1, EIF4A1P11, EIF4BP5,
EIF4EBP1P1, EIF5A2P1, EIF5AP3, ELFN1, ELOA2, ELOA3P, ELOBP4, ELOCP31, ELOVL4, EMILIN1, EMILIN3, EML2, EMP1, EN1, ENDOG, ENDOU, ENO1P3, ENOX1, ENPP2, ENPP7P1, ENPP7P10, ENPP7P12, ENPP7P4, ENPP7P5, ENPP7P6,
ENPP7P8, ENTPD7, EPB41L3, EPGN, EPHA3, EPHA4, EPS8, EPS8L2, ERCC6L, ERFE, ERVFRD-1, ERVFRD-3, ESM1, ESPNL, ETV1, ETV4, ETV5, EVA1A, EVA1B, EVC, EVC2, EXO1, EXT1, EYA4, FABP3,
FABP5P5, FABP7P1, FADS2, FAM106DP, FAM114A1, FAM133CP, FAM162B, FAM169BP, FAM180A, FAM186B, FAM187A, FAM204CP, FAM20A, FAM20C, FAM216B, FAM217A, FAM53A, FAM81A, FAM81B, FAM86B2, FAM86GP, FAM86HP, FAM86JP, FAM86MP, FAM90A20,
FANCB, FAP, FASN, FAT1, FAT4, FBLN1, FBLN2, FBN1, FBN2, FBXL14, FBXL19, FBXL7, FBXL9P, FBXW10B, FBXW4P1, FBXW9, FCF1P5, FCF1P7, FCF1P8, FCRLB, FDPSP4, FDPSP7, FDX1P1, FDXR, FEN1P1,
FER1L6, FERMT1, FERMT2, FEZF2, FGD1, FGF14, FGF2, FGF7, FIBCD1, FIBIN, FJX1, FKBP10, FKBP1AP2, FKBP9, FLG, FLNA, FLNC, FMNL2, FN1, FOSL1, FOSL1P1, FOXC2, FOXF2, FOXL1, FOXO3B,
FOXQ1, FRAS1, FREM3, FRMD6, FRRS1, FSBP, FSCN1, FSCN2, FST, FSTL1, FSTL3, FTH1P24, FTH1P25, FTLP8, FZD1, G6PD, GABRE, GALNT12, GALNT13, GALNT15, GAPDHP42, GAPDHP60, GAPDHP61, GAPDHS, GAREM1,
GARIN1A, GARIN6, GAS1, GAS2L3, GASK1B, GBE1, GCAT, GCN1, GCNT1P1, GCNT7, GDF5, GDI2P2, GEM, GFPT2, GGN, GGNBP1, GGT8P, GGTLC1, GGTLC2, GGTLC4P, GHRL, GJA1P1, GJA3, GJA9, GJC2,
GJD3, GLI2, GLI3, GLIS1, GLIS3, GLRX5, GLT8D2, GLTPD2, GLUD2, GLYATL1P2, GNG11, GNG12, GNL3LP1, GNRH2, GNRHR, GPAT2, GPC1, GPC6, GPD2, GPER1, GPR135, GPR151, GPR156, GPR176, GPR21,
GPR39, GPR52, GPR75, GPR75-ASB3, GPR78, GPR79P, GPSM1, GPX8, GREM2, GRIK1, GSC, GSTA8P, GTF2IP23, GTF3AP1, GTF3AP2, GUCY1A2, GUSBP4, GUSBP9, GVINP2, GXYLT2, GYPE, H1-1, H1-2, H1-3, H1-4,
H1-5, H1-6, H2AB3, H2AC11, H2AC12, H2AC13, H2AC14, H2AC15, H2AC16, H2AC17, H2AC18, H2AC19, H2AC20, H2AC21, H2AC25, H2AC4, H2AC6, H2AC7, H2AC8, H2AX, H2AZP1, H2AZP4, H2AZP6, H2BC10, H2BC11,
H2BC12, H2BC12L, H2BC13, H2BC14, H2BC15, H2BC17, H2BC18, H2BC21, H2BC26, H2BC3, H2BC4, H2BC5, H2BC6, H2BC7, H2BC8, H2BC9, H2BP1, H2BP2, H3-4, H3-7, H3C1, H3C10, H3C11, H3C12, H3C13,
H3C14, H3C15, H3C2, H3C3, H3C6, H3C7, H3C8, H3P38, H3P4, H4C1, H4C11, H4C13, H4C14, H4C16, H4C2, H4C4, H4C5, H4C6, H4C8, H4C9, HAGHL, HAND2, HAS1, HASPIN, HCG4,
HCG4P5, HCG9P5, HDAC1P1, HEATR1, HERC2P10, HERC2P7, HGF, HHIPL1, HIC1, HIGD1AP17, HIGD1AP18, HIGD1C, HLA-DPB2, HLA-Z, HMCN1, HMGA1P2, HMGA2, HMGB1P14, HMGB1P19, HMGB1P24, HMGB1P7, HMGB3P14, HMGB3P20, HMGB3P21, HMGB3P7,
HMGB3P9, HMGN1P12, HMGN1P15, HMGN1P2, HMGN1P24, HMGN1P7, HMGN1P8, HMGN2P30, HMGN2P35, HMGN2P38, HMMR, HMOX1, HNRNPA1P29, HNRNPA1P45, HNRNPA1P49, HNRNPA1P5, HNRNPA1P68, HNRNPA1P76, HNRNPA3P9, HNRNPMP1, HNRNPRP1, HOXA11, HOXA2, HOXA3, HOXA5,
HOXA6, HOXB4, HOXB6, HOXC4, HOXC5, HOXC6, HOXC8, HOXC9, HOXD11, HOXD13, HOXD3, HOXD4, HOXD8, HPDL, HPS6, HRNR, HS1BP3, HS2ST1, HS3ST3A1, HS6ST1P1, HSD17B1P1, HSD3B7, HSD3BP5, HSP90AB4P, HSPA12A,
HSPA12B, HSPA8P15, HSPA8P19, HSPA8P3, HSPA8P4, HSPB6, HSPD1P11, HSPE1P11, HSPE1P13, HSPE1P19, HSPE1P21, HSPE1P22, HSPE1P26, HSPE1P27, HSPE1P28, HSPG2, HTR1DP1, HTR2B, HTRA1, HTRA3, HYCC1, IER5L, IFITM4P, IFITM5, IFNA1,
IFNA13, IFNA20P, IFNE, IFNW1, IFNWP19, IFT140, IFT70A, IFT70B, IGBP1P1, IGFALS, IGFBP4, IGFBP6, IGKV1OR-2, IGLV5-52, IGSF5, IHO1, IL13RA2, IL17RC, IL17RE, IL1R1, IL3, IL33, IL36R, IL6ST, ILF2P1,
IMMP1LP1, IMP3P2, IMPG1, INCENP, INHA, INMT-MINDY4, INSC, INSIG1, INSL4, INSYN2A, INSYN2B, INTS1, INTS5, INVS, IPO4, IQCH, IQGAP3, IRAK3, IRS1, IRX1, IRX2, IRX3, IRX4, IRX5, ISM1,
ITGA10, ITGA2, ITGA5, ITGA7, ITGAV, ITGB3, ITGB5, ITGBL1, ITPR3, ITPRIPL2, JAM3, JTBP1, KANK2, KARS1P1, KARS1P2, KATNBL1P3, KAZALD1, KBTBD11-OT1, KCNA1, KCNA6, KCND2, KCNG2, KCNIP3, KCNIP4, KCNJ13,
KCNK15, KCNK2, KCNMA1, KCNS2, KCNV2, KCTD12, KCTD4, KCTD9P5, KDELR3, KHSRPP1, KIAA1549L, KIF14, KIF15, KIF20A, KIF24, KIF2C, KIF4A, KIF7, KIFC1, KIRREL1, KITLG, KLF14, KLF17P1, KLF17P2, KLF3P1,
KLF4, KLF4P1, KLF9, KLHL10, KLHL11, KLHL29, KLHL4, KNOP1P2, KRABD1, KRT17P5, KRT18P12, KRT18P15, KRT18P31, KRT18P37, KRT18P4, KRT18P5, KRT18P57, KRT18P60, KRT18P61, KRT18P62, KRT18P63, KRT19P4, KRT39, KRT8P13, KRT8P14,
KRT8P29, KRT8P3, KRT8P39, KRT8P4, KRT8P44, KRT8P46, KRTAP1-5, KRTAP3-1, KRTAP5-11, KY, LAGE3P1, LAMA1, LAMA2, LAMA3, LAMA4, LAMA5, LAMB1, LAMB2, LAMC1, LAP3P1, LARP4P, LARP6, LBX2, LDHAL6B, LDHAL6FP,
LDHAP2, LDLR, LENEP, LGALS1, LGR6, LHB, LHX4, LIFR, LINC00328-2P, LINC00431, LLGL1, LLPHP2, LMNA, LMNB1, LMNB2, LOC102724560, LOX, LOXL1, LOXL2, LOXL4, LPAR1, LRCH2, LRFN4, LRFN5, LRIG3,
LRP1, LRP11, LRP3, LRP5, LRRC32, LRRC37A15P, LRRC45, LRRC66, LRRC73, LRRN4CL, LRTM3, LSM12P1, LTBP1, LTV1P1, LUM, LURAP1L, LVRN, LY6K, LYARP1, LZTS2, MAB21L1, MAB21L2, MALL, MAN1A1, MAOA,
MAP1A, MAP1LC3BP1, MAP2K4P1, MAP3K6, MAPK6P3, MAPRE1P1, MARCKSL1P1, MARK2P4, MARK2P8, MARK3P1, MARVELD1, MATN1, MCC, MCCD1, MCCD1P2, MCTS2, ME1, MED28P1, MED28P3, MED28P7, MEDAG, MEGF11, MEIS3, MEIS3P1, MELK,
MEOX2, MESTP1, METRN, METRNL, METTL15P1, METTL15P3, METTL21AP1, METTL21C, METTL27, MEX3D, MFAP2, MFAP5, MFSD1P1, MICALL2, MICOS10P3, MICU3, MID2, MKI67, MKI67P1, MKRN2OS, MKRN5P, MMD, MME, MMP1, MMP14,
MMP17, MMP2, MMP3, MOCOS, MOCS1, MORF4L1P4, MORF4L2P1, MOXD1, MPG, MPP3, MRC2, MRGPRE, MRGPRF, MRPL35P3, MRPL53P1, MRPL57P3, MRPL57P8, MRPS10P1, MRPS21P9, MRPS33P2, MRPS6P2, MSH4, MSX2, MT1A, MT1E,
MT1JP, MT1L, MT1M, MTATP6P15, MTATP6P16, MTATP6P19, MTCL1, MTCO1P19, MTCO1P29, MTCO1P55, MTCO1P8, MTCO2P15, MTCO2P19, MTCO2P30, MTCO3P11, MTCO3P15, MTCO3P19, MTCYBP14, MTCYBP28, MTCYBP32, MTND1P32, MTND1P36, MTND2P2, MTND2P26, MTND4P32,
MTND5P15, MTND5P26, MTND6P32, MTRNR2L1, MTRNR2L10, MTRNR2L11, MTRNR2L12, MTRNR2L2, MTRNR2L6, MTRNR2L8, MUC15, MUC5B, MUSK, MVD, MVK, MXRA8, MYC, MYEOV, MYH15, MYH16, MYH4, MYL6BP1, MYO1B, MYO1C, MYO1E,
MYO1H, MYOF, MYOZ2, MZT1P1, NAA11, NAB2, NACC1, NAGS, NANOGP5, NANOGP6, NAV2, NAV3, NBL1, NCAPG, NCAPH, NCR3LG1, NCS1, NDUFA3P1, NDUFA3P2, NDUFA8P1, NDUFA9P1, NDUFAB1P1, NDUFAF4P1, NDUFAF4P4, NDUFB4P1,
NDUFB5P1, NDUFB5P2, NDUFB9P1, NECAP1P2, NECTIN3, NEIL3, NEK10, NENFP1, NEPNP, NES, NFATC4, NFIX, NGEF, NGF, NHLRC1, NIBAN1, NIBAN2, NID1, NID2, NIFKP9, NIP7P3, NKAIN1P1, NKPD1, NLRP10, NLRP3P1,
NNMT, NOC2LP1, NOTCH2, NOTCH2NLA, NOTCH3, NOX5, NPHP3-ACAD11, NPHP4, NPM1P26, NPM3, NPR1, NPR2, NPSR1, NQO1, NR0B1, NR1H3, NRBF2P5, NRG2, NRN1, NRP1, NRSN1, NRXN2, NT5C1B, NT5E, NTAN1P2,
NTN3, NTSR1, NUDT13, NUDT19P3, NUDT19P5, NUDT8, NUTM1, NUTM2A, NUTM2B, NUTM2E, NUTM2G, OAF, OFD1P17, OGFOD1P1, OGN, OLFML1, OLFML2A, OLFML2B, OMD, OMP, OPLAH, OPN1SW, OR10A2, OR10A5, OR10AE1P,
OR11H4, OR1F12P, OR1J2, OR1K1, OR1L8, OR2A1, OR2A13P, OR2AG1, OR2AG2, OR2B8, OR2C3, OR2D2, OR2D3, OR3A2, OR4F21, OR4F3, OR52I1, OR55B1P, OR5C1, OR6A2, OR6L1P, OR6L2P, OR7A19P, OR7A5, OR7E100P,
OR7E128P, OR7E12P, OR7E13P, OR7E162P, OR7E2P, OSBPL5, OSMR, OSR1, OSR2, OSTCP6, OSTCP8, OTUD4P1, OVCH1, OVOL3, OXCT2, OXCT2P1, P2RX2, P3H3, PABPC1P1, PABPC5, PACSIN3, PAICSP1, PAICSP6, PALM2AKAP2, PAMR1,
PANX1, PAPPA, PAPPA2, PAPSS2, PARD3, PAX3, PAX8, PBK, PC, PCBP2P1, PCBP3, PCDH18, PCDHGA11, PCDHGA12, PCDHGA2, PCDHGA3, PCDHGA4, PCDHGA7, PCDHGA9, PCDHGB1, PCDHGB2, PCDHGB3, PCDHGB4, PCDHGB5, PCDHGB7,
PCDHGB8P, PCDHGB9P, PCDHGC3, PCDHGC4, PCDHGC5, PCED1CP, PCNAP1, PCNPP5, PCOLCE, PCOLCE2, PCSK9, PCYT2, PDC, PDCD1LG2, PDE4DIP, PDE6C, PDE7B, PDF, PDGFRA, PDGFRB, PDGFRL, PDHA1P1, PDLIM4, PDSS1P1, PDZRN3,
PFN1P2, PFN1P3, PFN1P4, PFN1P6, PFN1P8, PGAM1P11, PGAM1P7, PGPEP1L, PHACTR2P1, PHB1P12, PHB1P13, PHB1P19, PHB1P2, PHB1P4, PHB1P5, PHB1P6, PHETA2, PHKA1, PHKA1P1, PHKG1P2, PHLDA1, PHLDB1, PHOX2A, PI4K2B, PIEZO1,
PIGFP2, PIGHP1, PIK3C2G, PIMREG, PIP5K1P1, PKD1P1, PKDCC, PLA2G4A, PLA2G5, PLA2R1, PLAC9, PLAU, PLCB3, PLCD1, PLCG2, PLCZ1, PLEC, PLEKHA4, PLEKHF1, PLEKHG4, PLEKHG6, PLEKHG7, PLET1, PLIN4, PLLP,
PLPP3, PLPP7, PLSCR2, PLXNA1, PLXNB3, PM20D1, PMS2P11, PMS2P6, PNLIPRP3, PNPLA3, PNPT1P1, POGLUT2, POGLUT2P1, POLD1, POLHP1, POLR1E, POLR3DP1, POM121L1P, POM121L6P, POM121L7P, POM121L9P, POMK, POP1, POPDC3, POU5F1P4,
POU5F1P5, PPAN-P2RY11, PPARG, PPEF2, PPFIBP1, PPIAP10, PPIHP1, PPL, PPM1AP1, PPP1R14BP5, PPP1R1AP1, PPP1R26P1, PPP1R8P1, PRADC1P1, PRCD, PRDX2P1, PRDX2P3, PRDX3P1, PRDX3P2, PRDX3P4, PRELID1P3, PRELID3BP6, PRELID3BP7, PRG4, PRH2,
PRICKLE2, PRKD1, PRKDC, PRKG1, PRMT1P1, PRMT7, PROB1, PROCR, PROS1, PRPS1P2, PRR13P1, PRR16, PRR25, PRR7, PRRX1, PRRX2, PRSS3, PRSS48, PRTG, PRUNE2, PSCA, PSD3, PSMA2P1, PSMA2P2, PSMD10P1,
PTCH2, PTCHD3P1, PTCHD4, PTGDR2, PTGER1, PTGES, PTGFR, PTGFRN, PTGIS, PTGS1, PTP4A1P3, PTPDC1, PTPN13, PTPN20, PTPN2P1, PTPN2P2, PTPRG, PTPRH, PTPRQ, PTPRS, PTPRU, PTTG1P1, PTX3, PTX4, PVRIG2P,
PWP2, PXDC1, PXDN, PYGB, PYGO1, QRFP, QRSL1P3, RAB11FIP1P1, RAB11FIP5, RAB23, RAB26, RAB27B, RAB37, RAB3IL1, RAB40A, RAB40AL, RAB43P1, RAB5CP1, RAB7B, RACGAP1, RAD17P2, RAD51AP1P1, RAET1G, RAF1P1, RAG2,
RAI14, RALGAPA1P1, RALGPS2, RANP3, RANP8, RAP1BP1, RARG, RASIP1, RASL12, RASSF8, RBBP4P2, RBBP8P1, RBM15, RBM17P4, RBM22P4, RBMS1P1, RBMX2P1, RBMXL3, RBPMSLP, RCC2P4, RCN3, RDH5, REC114, RECK, RECQL4,
RELL1, REP15, RFX8, RGL1, RGMB, RGS17, RGS20, RGS7, RGSL1, RHBDF1, RHOQP1, RIMBP3, RIMBP3B, RIMBP3C, RIMKLBP1, RIMKLBP2, RIN1, RLIMP1, RND3, RNF103-CHMP3, RNF133, RNF138P1, RNF148, RNF152P1, RNF169,
RNF17, RNF225, RNY4P13, ROBO1, ROBO4, ROR1, ROR2, ROS1, RPA4, RPEP1, RPEP3, RPEP4, RPL12P11, RPL12P24, RPL12P29, RPL12P31, RPL12P44, RPL12P9, RPL13P4, RPL13P6, RPL17P17, RPL17P25, RPL17P26, RPL17P40, RPL18P10,
RPL21P121, RPL21P23, RPL21P32, RPL21P65, RPL23AP10, RPL23AP11, RPL23AP23, RPL23AP32, RPL23AP34, RPL23AP36, RPL23AP40, RPL23AP50, RPL23AP67, RPL23AP70, RPL23AP81, RPL23AP86, RPL26P9, RPL27P12, RPL29P14, RPL30P13, RPL30P2, RPL31P20, RPL31P58, RPL31P60, RPL34P21,
RPL35AP23, RPL35P3, RPL35P6, RPL36AP33, RPL36AP41, RPL38P3, RPL39P26, RPL39P6, RPL3P6, RPL4P6, RPL6P12, RPL7AP2, RPL7AP28, RPL7AP65, RPL7L1P10, RPL7L1P3, RPL7L1P9, RPL7P14, RPL7P17, RPL7P18, RPL7P25, RPL7P28, RPL7P49, RPL7P57, RPL9P30,
RPLP1P13, RPP25, RPS12P31, RPS14P4, RPS15AP16, RPS15AP6, RPS16P5, RPS20P15, RPS20P20, RPS20P31, RPS20P33, RPS20P4, RPS24P12, RPS24P16, RPS27P16, RPS29P20, RPS29P22, RPS2P32, RPS2P39, RPS2P41, RPS2P44, RPS3AP2, RPS3AP23, RPS3AP3, RPS3P2,
RPS6KA2, RPS6KA4, RPS7P15, RPSAP13, RPSAP16, RPSAP38, RPSAP51, RPSAP52, RPSAP6, RPSAP70, RRAS2, RRN3P2, RSPH6A, RSU1P3, RTEL1, RTEL1-TNFRSF6B, RTEL1P1, RTL1, RTL9, RTTN, RUSC2, RWDD4P1, RXFP1, RXFP4, RYKP1,
S100A16, S100A3, S100A5, S1PR3, SACK1A, SACK1D, SACS, SALL4P7, SAMD11P1, SAMD13, SAMM50P1, SAPCD2, SAPCD2P3, SASH1, SBSN, SCARA3, SCARA5, SCARF2, SCFD2, SCGB2B2, SCGB2B3P, SCN8A, SCOCP1, SCRIB, SCUBE3,
SDHCP3, SEBOX, SEC13P1, SEC14L1P1, SEC14L2, SEC16B, SECTM1, SEMA3A, SEMA3C, SEMA3E, SEMA7A, SEPTIN14P12, SEPTIN7P1, SEPTIN7P6, SERBP1P5, SERBP1P6, SERPIND1, SERPINE1, SERPINE2, SERPINE3, SERPINH1, SETP10, SETP12, SETP5, SETP6,
SF3A3P1, SGMS2, SH2D5, SH3BP4, SH3D19, SH3GL1P2, SH3PXD2B, SH3RF3, SHB, SHC3, SHLD2P2, SHMT1P1, SHOX2, SIM1, SIX1, SIX2, SIX5, SKA3, SLC10A5, SLC10A5P1, SLC12A4, SLC16A6P1, SLC16A8, SLC1A1, SLC22A13,
SLC22A14, SLC22A4, SLC25A10, SLC25A14P1, SLC25A15, SLC25A15P3, SLC25A15P5, SLC25A1P5, SLC25A2, SLC25A36P1, SLC25A39P1, SLC25A43, SLC26A1, SLC2A10, SLC2A3P1, SLC2A3P2, SLC2A3P4, SLC34A3, SLC35E1P1, SLC35E4, SLC35F4, SLC35G6, SLC38A5, SLC39A14, SLC43A1,
SLC45A1, SLC49A3, SLC4A7, SLC66A1LP, SLC68A2P, SLC6A15, SLC7A5P1, SLC7A5P2, SLC9A3, SLC9A5, SLCO1B7, SLFN11, SLFNL1, SLIT2, SMAD6, SMARCD2, SMARCE1P1, SMG1P1, SMG1P3, SMG1P6, SMIM10, SMIM21, SMIM3, SMLR1, SMOC1,
SMTN, SNAI2, SNAI3, SNAP23P1, SNAPC4, SNCG, SNED1, SNPH, SNRPCP19, SNRPCP4, SNRPCP9, SNRPFP4, SNRPGP12, SNRPGP18, SNRPGP4, SNTA1, SNX18P10, SNX18P12, SNX18P1Y, SNX18P2, SNX18P25, SNX21, SNX29P1, SNX32, SNX33,
SNX7, SOAT2, SOCS5, SOCS6, SP7, SP8, SPATA12, SPATA18, SPATA20, SPATA22, SPATA25, SPATA2L, SPATA31E1, SPATA31F1, SPC24, SPDYE19P, SPESP1, SPHK1, SPINK7, SPOCD1, SPOCK1, SPON2, SPRED1, SPRY4, SPSB1,
SPTLC1P1, SQOR, SRGAP2D, SRMP2, SRP72P2, SRPX, SRPX2, SRRM1P3, SSC5D, SSX13P, SSXP10, ST3GAL1P1, ST6GALNAC4, STARD13, STC1, STEAP1, STEAP1B, STEAP3, STEAP4, STK25P1, STK32B, STX1A, STX8P1, STXBP5, STXBP6,
SUGCT, SULT1C3, SUMO2P14, SUMO2P15, SUMO2P16, SUMO2P8, SUPT16HP1, SUPT4H1P1, SUSD2, SVEP1, SVIL, SVIL2P, SYDE1, SYNE3, SYPL2, TACR2, TAF4B, TAF9BP2, TAGLN2P1, TAS1R3, TAS2R10, TAS2R12P, TAS2R13, TAS2R14, TAS2R15P,
TAS2R19, TAS2R20, TAS2R3, TAS2R30, TAS2R31, TAS2R43, TAS2R46, TAS2R50, TAS2R63P, TAS2R64P, TATDN1P1, TATDN2P2, TBC1D16, TBC1D19, TBC1D2, TBC1D29P, TBC1D3P5, TBC1D8, TBC1D9, TBCAP2, TBX15, TBX18, TBX2, TBX3, TBX5,
TCAF1P1, TCF3P1, TDRD1, TEAD1, TEAD3, TEAD4, TENM3, TENT5B, TEX22, TFPI, TFPI2, TGFBI, TGFBR2, TGFBR3, TGIF2P1, TGM4, THBD, THBS2, THSD1, THSD4, THUMPD3P1, TICAM2, TICRR, TIGD5, TIMM8AP1,
TIMM9P1, TIMM9P2, TIMP4, TIPE3, TK1, TLCD3A, TLN2, TM4SF1, TMA16P2, TMED10P1, TMED11P, TMED7-TICAM2, TMEFF2, TMEM100, TMEM119, TMEM14EP, TMEM158, TMEM171, TMEM185B, TMEM200B, TMEM201, TMEM204, TMEM232, TMEM233, TMEM240,
TMEM256P2, TMEM89, TMPPE, TMPRSS11CP, TMPRSS11D, TMPRSS9, TMT1B, TMTC1, TMX2P1, TNC, TNFAIP6, TNFRSF10D, TNFRSF12A, TNFRSF6B, TNPO1P1, TNRC18P1, TNS2, TNXA, TNXB, TOP2A, TP53TG3E, TPBG, TPM3P1, TPM3P7, TPMTP2,
TPRKBP2, TPST1, TPST2P1, TPX2, TRAM2, TRBV13, TRBV29OR9-2, TREH, TRHR, TRIM17, TRIM32, TRIM47, TRIO, TRIOBP, TRIP13, TRL-AAG2-3, TRPA1, TRPC1, TRPC5, TRPM3, TRPM5, TRPS1, TRPV2, TSEN15P2, TSHZ3,
TSLP, TSNAX-DISC1, TSPAN4, TSPYL6, TSSK4, TSSK5P, TSSK6, TTC36, TTK, TTLL11, TTLL12, TUBA3D, TUBB3, TUBB4BP2, TUBB6, TUBB8P1, TUBB8P2, TUBG1P, TULP1, TVP23CP1, TWIST1, TWIST2, TXNP6, TXNRD3, TYRO3P,
TYRP1, UAP1L1, UBA52P8, UBE2CP1, UBE2D3P2, UBE2D3P3, UBE2FP1, UBE2FP3, UBE2Q2P16, UBE2Q2P6, UBE2V1P1, UBE2V2P4, UBL5P4, UBQLN4P1, UBTD1, UFSP1, UGDH, UGT1A7, UHRF2P1, ULBP3, UNC5B, UQCRBP1, UQCRBP3, URB1, URB2,
USF1P1, USH2A, USP17L1, USP17L2, USP17L4, USP17L7, USP35, USP53, UST, VANGL1, VASN, VAX2, VCAN, VDAC1P11, VDAC1P4, VDAC2P1, VDAC2P4, VEGFC, VEGFD, VEPH1, VGLL3, VIM, VIT, VN1R108P, VN1R80P,
VN1R84P, VPS18, VPS26BP1, VPS37D, VSIG8, VTI1BP1, VTI1BP2, WDR36, WDR38, WDR81, WDR82P2, WDR88, WFDC12, WFDC13, WFDC3, WFIKKN1, WIPI1, WLS, WNT16, WNT5B, XBP1P1, XG, XPNPEP2, XYLB, XYLT1,
YAP1, YAP1P1, YBX1P3, YBX1P4, YBX1P8, YPEL4, YRDCP2, YTHDF1P1, ZBED6, ZBTB12BP, ZBTB16, ZBTB32, ZBTB45P1, ZBTB45P2, ZBTB47, ZBTB8OSP1, ZC3H12C, ZC3HAV1L, ZCCHC24, ZDHHC1, ZFHX4, ZFP41, ZFP91-CNTF, ZFYVE9, ZHX3,
ZMYND19P1, ZNF101P2, ZNF112, ZNF132, ZNF205, ZNF214, ZNF280A, ZNF299P, ZNF29P, ZNF300P1, ZNF324, ZNF324B, ZNF354C, ZNF367, ZNF407, ZNF415P1, ZNF444P1, ZNF460, ZNF469, ZNF503, ZNF511-PRAP1, ZNF521, ZNF572, ZNF587P1, ZNF668,
ZNF697, ZNF717, ZNF727, ZNF750, ZNF75BP, ZNF805, ZNF837, ZNF849P, ZNF887P, ZNRF2P1, ZP1, ZSCAN20, ZSCAN23, ZXDA

Gene set: PREADIPOCYTE
